GO term: ATPase-coupled intramembrane lipid carrier activity
Species: Dictyostelium discoideum
Database: Gene Ontology annotations
Description: Catalysis of the movement of lipids from one membrane leaflet to the other, driven by ATP hydrolysis. This includes flippases and floppases.
Identifier: GO:0140326
Parent terms: is a intramembrane lipid carrier activity; is a ATP-dependent activity
Aspect: molecular function
Evidence codes: IBA biological aspect of ancestor; IEA electronic annotation

Genes annotated directly: enables, IEA; IBA (9):
- atp9b (ATPase, class II, type 9B)
- DDB_G0269380 (P-type ATPase)
- DDB_G0275535 (phospholipid-translocating P-type ATPase family protein)
- DDB_G0275871 (phospholipid-translocating P-type ATPase family protein)
- DDB_G0276375 (phospholipid-translocating P-type ATPase family protein)
- DDB_G0276541 (P-type ATPase)
- DDB_G0281401 (P-type ATPase)
- DDB_G0282959 (P-type ATPase)
- DDB_G0286891 (P-type ATPase)
